# POU3F4

Organism: Homo sapiens
Source: Harmonizome dataset Pathway Commons Protein-Protein Interactions
Set type: interacting protein
Association: protein-protein associations from low-throughput or high-throughput protein-protein interaction data
Measurement: association by data aggregation

POU class 3 homeobox 4. This gene encodes a member of the POU-III class of neural transcription factors. This family member plays a role in inner ear development. The protein is thought to be involved in the mediation of epigenetic signals which induce striatal neuron-precursor differentiation. Mutations in this gene are associated with X chromosome-linked nonsyndromic mixed deafness. [provided by RefSeq, Dec 2012] (NCBI Entrez Gene Database, 5456)

Genes (4):
- HNRNPU (heterogeneous nuclear ribonucleoprotein U)
- POU3F1 (POU class 3 homeobox 1)
- POU3F2 (POU class 3 homeobox 2)
- POU3F3 (POU class 3 homeobox 3)

Link: http://www.ncbi.nlm.nih.gov/gene/5456
